# Secondary Pulmonary Hypertension

Organism: Homo sapiens
Source: Harmonizome dataset DisGeNET Gene-Disease Associations
Set type: disease
Association: gene-disease associations curated from genetic association studies
Measurement: genetic association by data aggregation from genome-wide association and other genetic association studies

Genes (18):
ACE, AHSP, AR, BMP7, CDKN2A, DECR1, EDN1, ENO1, NES, PDE5A, S100A4, SFTPA1, SFTPA2, SFTPB, SLC6A4, TGFB1, VDAC1, WDHD1

Link: https://www.disgenet.org/browser/0/1/0/C0264936
